mitotic septin complex
Candida albicans SC5314, Gene Ontology annotations

A heterooligomeric septin complex that acts during mitotic cell division.

Identifier: GO:0032151
Parent terms: is a septin complex
Aspect: cellular component
Evidence codes: IEA electronic annotation

Genes annotated directly (3):
- CDC3 (septin): part of, IEA
- CDC12 (septin): part of, IEA
- CDC10 (septin): part of, IEA
